Transcription factor: GCM1 (GCM transcription factor 1)
Species: Homo sapiens
Database: ChEA3 tissue library, retina
Content: genes co-expressed with the factor in samples of this tissue

Co-expressed genes (300):
RP11-507M3.1, FBXO40, RP11-362F19.2, ANKRD44, SPIB, LECT2, PDZD9, CDK4P1, BTBD7P1, TRAPPC3L, IL5RA, HSH2D, KCNE1, TRIM72, RP11-12A20.7, RP3-499B10.3, SPATA17, CCL16, GTF2IP7, RP11-629F19.1, LRRC25, SLC28A2, RP11-177B4.1, KLB, PON3,
RPL21P135, CFAP74, POTEI, RGSL1, FPGT-TNNI3K, LPO, DNAH12, PLIN5, AP000705.8, RP11-797H7.1, CD180, INSL6, MGAT4EP, FBXW12, MRPS17P1, PATL2, ADIPOQ, FFAR2, CCL22, CCNYL2, ITPRID1, MMAA, USP17L11, AC092933.4, NCF1,
TMEM52B, ADH4, RP11-452D2.2, CDHR3, GAGE1, ELAPOR1, GDPGP1, PAEP, RAD9B, MTND5P19, IGSF22, FCN1, CHMP1B2P, MARK2P4, UGT2A1, RNF125, UGT1A7, VENTXP4, CCDC162P, TRPV6, AP003068.18, ANKRD20A4P, CDNF, PIPSL, CCR4,
TPM4P1, MTND4P23, NR1H4, MIXL1, SLC15A1, MTND5P12, MCPH1, RP11-34P1.1, KB-1980E6.2, HRH4, RP5-859M6.1, RP1-130L23.1, ANKS4B, RP11-157L3.11, LST1, SYCP1, NFAM1, DMBT1L1, FAM124B, SLC36A2, FAM110D, GALR1, FAM106A, CD300LD, RP11-58E21.1,
IRAK1BP1, SLC44A3-AS1, RP11-2I17.1, AC027612.6, SNX29P2, IQCF1, SLC14A2, PRKAR1AP1, RAB6C-AS1, RP11-15B24.5, RGS13, DNASE1L3, CCL5, KLRK1, ERN2, C1orf167, TMPRSS15, AICDA, RPL23AP66, SCUBE2, GTSF1, CYLC2, RP11-848G14.5, NCKAP1L, AKAP4,
EXOC3L2, SLC5A1, PABPC1P11, ACSM3, LCN15, MC2R, RP11-693N9.2, PRRG3, BAGE2, MCTP2, AC073072.6, PRSS40A, RP1-223H12.5, AKR1B10P2, MGAT4C, LILRB5, MTND5P29, DAPK2, IGHVII-30-43, SLC25A48, LINC03042, OR11A1, ANKRD30BP2, DRC7, MEFV,
FAM227B, STOML1, HAP1, ATP5MGL, MTCO1P1, RP11-64D22.1, CYP1A2, MTND5P11, RILPL1, GEMIN6, MYCBPAP, G6PC1, MTCYBP3, ARHGEF38, ITK, IL21R, SIGLEC11, CAMKMT, PATE3, HAMP, KLK2, EXOC3L4, IKZF3, PTCHD1, OR7A5,
IZUMO2, RP11-492D6.3, RP11-17M15.2, CTD-3006G17.2, FOXI2, TERB1, BTBD9, SPMIP5, SLC19A3, C10orf53, ADRA1A, CRTAM, EYA3, MTCYBP11, UBE2D4, OR52E8, DENND2C, MTCO1P25, TPH2, CORIN, PBOV1, LINC00431, SCRG1, TECRL, NLRP12,
RP11-1109M24.14, AL354828.1, CYP3A43, MTND2P15, ADCY4, RP11-358L22.2, CRIPTO, DNAAF1, ADAM7, ENPP6, HERC2P5, FAM153B, FAM221B, ACKR2, ZC3H12D, YWHAQP5, MX2, MDS2, RP11-346I3.2, MTND2P33, HERC2P8, LRRC37A11P, KCNA7, PLA2G4D, AC016712.1,
NPAP1P2, PMCHL1, UGT1A1, DAO, CFHR3, AC110926.4, RP11-147I3.1, ZNF665, SSX2B, CTB-167G5.6, MTND4P27, RP11-551L14.4, SLC36A3, MACC1, RP11-466F5.6, RP11-216M21.1, RP4-673D20.3, SPATA31G1, POU2AF1, AC083899.1, TRIM66, LY6G5C, CA6, S100A7A, LDLRAD1,
RP11-548K12.2, POLR1G, TRIM73, LILRA2, CYP27C1, ADAM29, GIMAP1, C1orf105, STRC, HNRNPA3P11, PCDHB1, MAPK13, GGT5, BPIFA3, MTCO3P42, VNN3P, PIK3C2G, SUCLG2P4, ZNF345, ABCC13, OR2T7, CTC-258N23.3, CFAP97D1, RP11-15G8.1, MOGAT3,
BCL2L14, UGT3A1, CTRC, UBTFL11, KLF17, AL596220.1, ADAM2, KCNJ6, LRRD1, MTND3P2, LILRA5, MUC5AC, TMC2, ANKRD20A3P, GSTT4, RP11-16E18.1, AC093166.3, GRAP2, PLEKHD1, SCML4, C4BPA, AC009299.4, SLC9B1P3, AC115115.4, MUC2
